# APOL2

Organism: Homo sapiens
Source: miEAA, miRTarBase mature

microRNAs (17):
hsa-miR-221-3p, hsa-miR-24-3p, hsa-miR-3187-3p, hsa-miR-335-5p, hsa-miR-34a-5p, hsa-miR-383-5p, hsa-miR-4284, hsa-miR-4302, hsa-miR-4435, hsa-miR-4701-5p, hsa-miR-4755-3p, hsa-miR-5094, hsa-miR-548s, hsa-miR-5694, hsa-miR-588, hsa-miR-6733-3p, hsa-miR-7977
